Organism: Homo sapiens
Source: Enrichr library PFOCR Pathways 2023
Set type: genes read from a pathway figure of a published paper
Resource: https://pfocr.wikipathways.org/

Genes (30):
- ETV6 (ETS variant transcription factor 6)
- CLVS2 (clavesin 2)
- GGCX (gamma-glutamyl carboxylase)
- GNA11 (G protein subunit alpha 11)
- GNAI3 (G protein subunit alpha i3)
- SHISA6 (shisa family member 6)
- KNOP1 (lysine rich nucleolar protein 1)
- TMEM59 (transmembrane protein 59)
- NOS1 (nitric oxide synthase 1)
- IL21R (interleukin 21 receptor)
- GAS6 (growth arrest specific 6)
- DUSP8 (dual specificity phosphatase 8)
- CASP3 (caspase 3)
- IL23R (interleukin 23 receptor)
- JUN (Jun proto-oncogene, AP-1 transcription factor subunit)
- MAK (male germ cell associated kinase)
- ENTPD5 (ectonucleoside triphosphate diphosphohydrolase 5)
- TYRO3 (TYRO3 protein tyrosine kinase)
- SLC9A2 (solute carrier family 9 member A2)
- GLI4 (GLI family zinc finger 4)
- CACNA1C (calcium voltage-gated channel subunit alpha1 C)
- SV2C (synaptic vesicle glycoprotein 2C)
- KCNK13 (potassium two pore domain channel subfamily K member 13)
- SLC4A2 (solute carrier family 4 member 2)
- CARF (calcium responsive transcription factor)
- KCNQ2 (potassium voltage-gated channel subfamily Q member 2)
- CASP8 (caspase 8)
- SLC1A2 (solute carrier family 1 member 2)
- TRPV1 (transient receptor potential cation channel subfamily V member 1)
- KCNH1 (potassium voltage-gated channel subfamily H member 1)

Gene set: PMC7387468 F3
Study: PMC7387468
